Pathway: Bamipine H1-Antihistamine Action
Species: Rattus norvegicus
Database: SMPDB, Enrichment Map gene sets
Identifier: SMP0062882
Note: members projected from human orthologs

Genes (7):
Gnb1 Nfkb1 Itpr1 Hrh1 Prkcb Plcb1 Gnaq
